Gene list: anion transmembrane transport (GO:0098656)
Species: Drosophila melanogaster
Database: FlyEnrichr library GO Biological Process 2018
Set type: genes annotated to a Gene Ontology biological process

Genes (10):
Efr, CG7309, Indy-2, senju, meigo, Tpc2, CG33934, Indy, frc, Tpc1
